Organism: Homo sapiens
Source: Harmonizome dataset GO Biological Process Annotations
Set type: biological process
Association: gene-biological process associations from curated gene annotations
Measurement: association by literature curation

Genes (13):
EPS15, NSG1, FCHO2, NSG2, PICALM, FCHO1, CLINT1, SNAP91, CALY, AP2S1, DAB2, HIP1, PIK3C2A

Set: clathrin coat assembly
The process that results in the assembly of clathrin triskelia into the ordered structure known as a clathrin cage. (Gene Ontology, GO_0048268)
Link: http://amigo.geneontology.org/amigo/term/GO:0048268
